ATP4A
Homo sapiens, Enrichr library BioPlex 2017

Set type: proteins that physically interact with the named protein or belong to its complex
Resource: http://bioplex.hms.harvard.edu/

Genes (10):
ARMC1, CDCA8, DGUOK, DNAAF2, ERO1B, HAX1, KLK8, LIPC, NUFIP1, RRP7A
